Organism: Mus musculus
Source: miEAA, TransmiR Transcription factors precursor

microRNAs (327):
mmu-let-7a-2, mmu-let-7c-1, mmu-mir-100, mmu-mir-101a, mmu-mir-101b, mmu-mir-101c, mmu-mir-103-1, mmu-mir-106b, mmu-mir-1192, mmu-mir-12178, mmu-mir-12184, mmu-mir-12185, mmu-mir-12187, mmu-mir-12188, mmu-mir-12194, mmu-mir-12196, mmu-mir-12197, mmu-mir-12200, mmu-mir-12203, mmu-mir-124-1, mmu-mir-125b-1, mmu-mir-125b-2, mmu-mir-126a, mmu-mir-128-1, mmu-mir-130c,
mmu-mir-132, mmu-mir-140, mmu-mir-141, mmu-mir-142b, mmu-mir-143, mmu-mir-144, mmu-mir-146b, mmu-mir-148b, mmu-mir-1668, mmu-mir-181a-1, mmu-mir-181b-1, mmu-mir-1843b, mmu-mir-185, mmu-mir-1893, mmu-mir-1894, mmu-mir-1895, mmu-mir-1903, mmu-mir-1904, mmu-mir-1907, mmu-mir-190a, mmu-mir-1927, mmu-mir-1929, mmu-mir-1930, mmu-mir-1931, mmu-mir-1941,
mmu-mir-1945, mmu-mir-1946b, mmu-mir-1951, mmu-mir-1955, mmu-mir-1956, mmu-mir-1966, mmu-mir-1968, mmu-mir-196b, mmu-mir-1970c, mmu-mir-1982, mmu-mir-199a-1, mmu-mir-200c, mmu-mir-207, mmu-mir-212, mmu-mir-2137, mmu-mir-217, mmu-mir-21a, mmu-mir-22, mmu-mir-23a, mmu-mir-24-2, mmu-mir-25, mmu-mir-26a-2, mmu-mir-26b, mmu-mir-27a, mmu-mir-28c,
mmu-mir-29a, mmu-mir-29b-1, mmu-mir-301a, mmu-mir-3062, mmu-mir-3064, mmu-mir-3065, mmu-mir-3067, mmu-mir-3069, mmu-mir-3075, mmu-mir-3076, mmu-mir-3077, mmu-mir-3078, mmu-mir-3079, mmu-mir-3083b, mmu-mir-3084-1, mmu-mir-3089, mmu-mir-3091, mmu-mir-3093, mmu-mir-3094, mmu-mir-3095, mmu-mir-3099, mmu-mir-30c-1, mmu-mir-30e, mmu-mir-3100, mmu-mir-3102,
mmu-mir-3103, mmu-mir-320, mmu-mir-324, mmu-mir-326, mmu-mir-33, mmu-mir-330, mmu-mir-331, mmu-mir-339, mmu-mir-342, mmu-mir-3473d, mmu-mir-3473g, mmu-mir-3475, mmu-mir-3535, mmu-mir-361, mmu-mir-3620, mmu-mir-3965, mmu-mir-3966, mmu-mir-449a, mmu-mir-449b, mmu-mir-449c, mmu-mir-451a, mmu-mir-466q, mmu-mir-486a, mmu-mir-491, mmu-mir-497b,
mmu-mir-5046, mmu-mir-5098, mmu-mir-5100, mmu-mir-5103, mmu-mir-5104b, mmu-mir-5107, mmu-mir-5110, mmu-mir-5112, mmu-mir-5113, mmu-mir-5114, mmu-mir-5121, mmu-mir-5122, mmu-mir-5129, mmu-mir-5131, mmu-mir-5133, mmu-mir-5134, mmu-mir-5135, mmu-mir-546, mmu-mir-5615-1, mmu-mir-5618, mmu-mir-5619, mmu-mir-5621, mmu-mir-5623, mmu-mir-5624, mmu-mir-5627,
mmu-mir-6236, mmu-mir-6345, mmu-mir-6371, mmu-mir-6376, mmu-mir-6377, mmu-mir-6387, mmu-mir-6400, mmu-mir-6403, mmu-mir-6407, mmu-mir-6409, mmu-mir-652, mmu-mir-6538, mmu-mir-664, mmu-mir-669n, mmu-mir-671, mmu-mir-674, mmu-mir-686, mmu-mir-688, mmu-mir-6896, mmu-mir-6898, mmu-mir-6900, mmu-mir-6902, mmu-mir-6903, mmu-mir-6904, mmu-mir-6905,
mmu-mir-6908, mmu-mir-691, mmu-mir-6910, mmu-mir-6911, mmu-mir-6912, mmu-mir-6913, mmu-mir-6916, mmu-mir-6919, mmu-mir-692-2, mmu-mir-6920, mmu-mir-6921, mmu-mir-6922, mmu-mir-6926, mmu-mir-6933, mmu-mir-6938, mmu-mir-6945, mmu-mir-6947, mmu-mir-6948, mmu-mir-6949, mmu-mir-695, mmu-mir-6950, mmu-mir-6952, mmu-mir-6955, mmu-mir-6957, mmu-mir-6958,
mmu-mir-6961, mmu-mir-6962, mmu-mir-6964, mmu-mir-6966, mmu-mir-6967-1, mmu-mir-6967-2, mmu-mir-697, mmu-mir-6970, mmu-mir-6971, mmu-mir-6973b, mmu-mir-6975, mmu-mir-6976, mmu-mir-6977, mmu-mir-6979, mmu-mir-6980, mmu-mir-6981, mmu-mir-6982, mmu-mir-6984, mmu-mir-6987, mmu-mir-6995, mmu-mir-6998, mmu-mir-6999, mmu-mir-700, mmu-mir-7000, mmu-mir-7001,
mmu-mir-7002, mmu-mir-7003, mmu-mir-7005, mmu-mir-7006, mmu-mir-7007, mmu-mir-701, mmu-mir-7011, mmu-mir-7014, mmu-mir-7016, mmu-mir-7019, mmu-mir-702, mmu-mir-7020, mmu-mir-7021, mmu-mir-7023, mmu-mir-7024, mmu-mir-7025, mmu-mir-7026, mmu-mir-7028, mmu-mir-7030, mmu-mir-7036a, mmu-mir-7036b, mmu-mir-7037, mmu-mir-7038, mmu-mir-7039, mmu-mir-7043,
mmu-mir-7046, mmu-mir-7047, mmu-mir-7050, mmu-mir-7051, mmu-mir-7052, mmu-mir-7057, mmu-mir-7059, mmu-mir-706, mmu-mir-7062, mmu-mir-7064, mmu-mir-7068, mmu-mir-7069, mmu-mir-707, mmu-mir-7075, mmu-mir-7077, mmu-mir-7078, mmu-mir-7079, mmu-mir-7080, mmu-mir-7081, mmu-mir-7082, mmu-mir-7083, mmu-mir-7084, mmu-mir-7087, mmu-mir-7088, mmu-mir-709,
mmu-mir-7090, mmu-mir-7115, mmu-mir-7119, mmu-mir-7212, mmu-mir-7213, mmu-mir-7220, mmu-mir-7221, mmu-mir-7222, mmu-mir-7223, mmu-mir-7226, mmu-mir-7227, mmu-mir-7231, mmu-mir-7233, mmu-mir-7657, mmu-mir-7658, mmu-mir-7661, mmu-mir-7662, mmu-mir-7664, mmu-mir-7665, mmu-mir-7669, mmu-mir-7671, mmu-mir-7675, mmu-mir-7676-1, mmu-mir-7676-2, mmu-mir-7681,
mmu-mir-7682, mmu-mir-7683, mmu-mir-7687, mmu-mir-7688, mmu-mir-7a-1, mmu-mir-8090, mmu-mir-8093, mmu-mir-8094, mmu-mir-8096, mmu-mir-8097, mmu-mir-8100, mmu-mir-8105, mmu-mir-8108, mmu-mir-8110, mmu-mir-8114, mmu-mir-8115, mmu-mir-8116, mmu-mir-8119, mmu-mir-8120, mmu-mir-872, mmu-mir-9-1, mmu-mir-9-2, mmu-mir-93, mmu-mir-935, mmu-mir-99a,
mmu-mir-9b-1, mmu-mir-9b-2

microRNA set: Gata2
